decreased urine microalbumin level
Rattus norvegicus, Rat Genome Database, Mammalian Phenotype annotations

less than the normal amount of microalbumin in the urine

Identifier: MP:0002960
Synonyms: decreased microalbumin excretion; reduced microalbumin excretion
Parent terms: is a decreased urine protein level

Genes whose perturbation gives this phenotype (1):
- Kcnj16 (potassium inwardly-rectifying channel, subfamily J, member 16): PMID:28931751
